Organism: Bos taurus
Source: Gene Ontology annotations
Aspect: biological process
Evidence codes: IBA biological aspect of ancestor; IEA electronic annotation; ISS sequence or structural similarity

Genes annotated directly (4):
- BAX (BCL2 associated X, apoptosis regulator): involved in, ISS
- AIFM2 (AIF family member 2): involved in, IBA
- HSPD1 (heat shock protein family D (Hsp60) member 1): involved in, IBA
- BID (BH3 interacting domain death agonist): involved in, IEA

Further genes annotated to more specific terms (27):
BNIP3, BCL2, VPS35, STPG1, VDAC2, BBC3, BCL2L2, NAIF1, F1MV39, PMAIP1, ATF2, NOL3, THEM4, SFN, BCL2L10, RHOT1, GGCT, BNIP3L, BAK1, BCL2A1, A0A3Q1MR62, DNM1L, BLOC1S2, RHOT2, A0A3Q1LRT3,
LOC615277, ATG3

GO term: apoptotic mitochondrial changes
The morphological and physiological alterations undergone by mitochondria during apoptosis.
Identifier: GO:0008637
Parent terms: is a mitochondrion organization; part of apoptotic process
Child terms with annotated genes: release of cytochrome c from mitochondria (13); release of matrix enzymes from mitochondria (1); mitochondrial fragmentation involved in apoptotic process (7); regulation of mitochondrial membrane permeability involved in apoptotic process (11)
